Organism: Danio rerio
Source: FishEnrichr library GO Biological Process GeneRIF Predicted zscore
Set type: genes predicted for the term from their co-expression with genes already linked to it

Genes (88):
bmp2b sfrp1a cad dusp6 pcna wnt5b sox11a nipblb net1 ctcf tfap2c ren slc26a6l1 yap1 fgfr1a stm ezh2 slc4a2a ryk cers2b zbtb16a tdgf1 wls smo slc5a12
apela tp53bp2a smarca4a krt8 etv4 sox19a frem1b vox pou5f3 elavl1a hdac1 dvl2 vangl2 lama1 slc43a1a sox3 hnf1ba cxcr4a snai1a hmcn2 ackr3b id1 pip5k1aa tp53 slc16a1b
plod1a fbl eif4ebp3l pdgfra ccnd1 dkc1 asb11 fbn3 tp63 metap2b pak2a ddx39ab tbx16 snw1 jupa akap12b ptbp1a amotl2a ehd1b sae1 inppl1a ssrp1a cemip2 csad ybx1
brd2a has2 igf2bp1 lamb1a dlc snu13b fermt2 gpc4 mych dlx3b ephb4b cd2ap rac1a

Set: lateral line development (GO:0048882)
